Sulfurisphaera tokodaii str. 7: curated Gene Ontology annotations
Source: UniProt-GOA
Evidence codes: EXP inferred from experiment; IDA direct assay; IMP mutant phenotype; IPI physical interaction; ISS sequence or structural similarity

DNA repair (biological process, GO:0006281)
- STK_22380 (Type-4 uracil-DNA glycosylase): involved in, IDA PMID:26318717

L-methionine biosynthetic process (biological process, GO:0071265)
- hom (Homoserine dehydrogenase): involved in, IDA PMID:35835834

L-threonine biosynthetic process (biological process, GO:0009088)
- hom: involved in, IDA PMID:35835834

carbon fixation by 3-hydroxypropionate cycle (biological process, GO:0043427)
- STK_07830 (3-hydroxypropionyl-coenzyme A synthetase): involved in, IDA PMID:18165310

gluconeogenesis (biological process, GO:0006094)
- fbp (Fructose-1,6-bisphosphate aldolase/phosphatase): involved in, IDA PMID:21983966

glycolytic process (biological process, GO:0006096)
- fbp: NOT involved in, IMP PMID:21983966

proteolysis (biological process, GO:0006508)
- triC (Putative Tricorn-like protease C-terminal subunit): involved in, ISS

cytoplasm (cellular component, GO:0005737)
- STK_06395 (DNA-binding protein 7): located in, EXP PMID:27853299
- STK_02580 (N-alpha-acetyltransferase): located in, ISS

plasma membrane (cellular component, GO:0005886)
- atpK (A-type ATP synthase subunit K): located in, EXP PMID:2523390

proteasome core complex, alpha-subunit complex (cellular component, GO:0019773)
- psmA (Proteasome subunit alpha): part of, ISS

2-dehydro-3-deoxy-6-phosphogalactonate aldolase activity (molecular function, GO:0008674)
- kdgA (2-dehydro-3-deoxy-phosphogluconate/2-dehydro-3-deoxy-6-phosphogalactonate aldolase): enables, IDA PMID:17176250

2-dehydro-3-deoxy-phosphogluconate aldolase activity (molecular function, GO:0008675)
- kdgA: enables, IDA PMID:17176250

2-dehydro-3-deoxygluconokinase activity (molecular function, GO:0008673)
- kdgK (2-dehydro-3-deoxygluconokinase): enables, EXP PMID:17407821

2-isopropylmalate synthase activity (molecular function, GO:0003852)
- leuA (2-isopropylmalate synthase): enables, ISS

2-oxoglutarate synthase activity (molecular function, GO:0047553)
- ST2433 (2-oxoacid:ferredoxin oxidoreductase 2, subunit beta): enables, IDA PMID:27619895
- ST2298 (2-oxoacid:ferredoxin oxidoreductase 1, subunit beta): enables, IDA PMID:27619895
- ST2435 (2-oxoacid:ferredoxin oxidoreductase 2, subunit alpha): enables, IDA PMID:27619895
- ST2300 (2-oxoacid:ferredoxin oxidoreductase 1, subunit alpha): enables, IDA PMID:27619895

3'-5' DNA helicase activity (molecular function, GO:0043138)
- herA (DNA double-strand break repair helicase HerA): enables, EXP PMID:18243819
- xpb2 (DNA 3'-5' translocase XPB2): enables, EXP PMID:29285929
- xpb1 (DNA 3'-5' helicase/translocase StoXPB1): enables, EXP PMID:29285929
- hel308 (ATP-dependent DNA helicase Hel308): enables, IDA PMID:18296528

3-hydroxypropionyl-CoA synthetase activity (molecular function, GO:0043955)
- STK_07830: enables, IDA PMID:18165310

4 iron, 4 sulfur cluster binding (molecular function, GO:0051539)
- ST2433: enables, IDA PMID:27619895
- STK_22380: enables, IDA PMID:26318717
- ST2298: enables, IDA PMID:27619895

5'-3' DNA helicase activity (molecular function, GO:0043139)
- herA: enables, EXP PMID:18243819
- hel308: enables, IDA PMID:18296528

ATP binding (molecular function, GO:0005524)
- sua5 (Threonylcarbamoyl-AMP synthase): enables, IDA PMID:21538543

ATP hydrolysis activity (molecular function, GO:0016887)
- herA: enables, EXP PMID:18243819
- xpb2: enables, EXP PMID:21132514; enables, EXP PMID:32986831; enables, EXP PMID:32374860
- xpb1: enables, EXP PMID:21132514
- hel308: enables, EXP PMID:18296528

L-aspartate oxidase activity (molecular function, GO:0008734)
- nadB (L-aspartate oxidase): enables, EXP PMID:23371294; enables, EXP PMID:18226609

L-glutamine:D-fructose-6-phosphate transaminase (isomerizing) activity (molecular function, GO:0004360)
- glmS (Glutamine--fructose-6-phosphate aminotransferase [isomerizing]): enables, EXP PMID:29507091

L-malate dehydrogenase (NAD+) activity (molecular function, GO:0030060)
- mdh (Malate dehydrogenase): enables, ISS

UDP-N-acetylgalactosamine diphosphorylase activity (molecular function, GO:0052630)
- STK_04520 (Bifunctional sugar-1-phosphate nucleotidylyltransferase/acetyltransferase): enables, EXP PMID:20400541

UDP-N-acetylglucosamine diphosphorylase activity (molecular function, GO:0003977)
- STK_04520: enables, EXP PMID:15598657; enables, EXP PMID:25567746; enables, EXP PMID:27864169

UTP:glucose-1-phosphate uridylyltransferase activity (molecular function, GO:0003983)
- STK_04520: enables, EXP PMID:27864169; enables, EXP PMID:30291121

acryloyl-CoA reductase (NADH) activity (molecular function, GO:0043958)
- STK_04800 (Acryloyl-coenzyme A reductase): enables, IDA PMID:19429610

acryloyl-CoA reductase (NADPH) activity (molecular function, GO:0043957)
- STK_04800: enables, EXP PMID:19429610

fructose 1,6-bisphosphate 1-phosphatase activity (molecular function, GO:0042132)
- fbp: enables, EXP PMID:20348906; enables, EXP PMID:15274916; enables, IDA PMID:21983966

fructose-bisphosphate aldolase activity (molecular function, GO:0004332)
- fbp: enables, EXP PMID:20348906; enables, IDA PMID:21983966

glucosamine-1-phosphate N-acetyltransferase activity (molecular function, GO:0019134)
- STK_04520: enables, EXP PMID:25567746; enables, EXP PMID:20400541

glucose-1-phosphate thymidylyltransferase activity (molecular function, GO:0008879)
- STK_04520: enables, EXP PMID:15598657

glycerate 2-kinase activity (molecular function, GO:0043798)
- gck (Glycerate 2-kinase): enables, IDA PMID:19690808

homocitrate synthase activity (molecular function, GO:0004410)
- STK_13010 (Homocitrate synthase): enables, EXP PMID:31330039

homoserine dehydrogenase activity (molecular function, GO:0004412)
- hom: enables, IDA PMID:35835834; enables, EXP PMID:29636528

identical protein binding (molecular function, GO:0042802)
- argX (Glutamate--LysW ligase ArgX): enables, IPI with UniProtKB:Q970U6 PMID:23434852
- ST0071 (Alpha/beta hydrolase fold-3 domain-containing protein): enables, IPI with UniProtKB:Q976W8 PMID:22748144

magnesium ion binding (molecular function, GO:0000287)
- ST2433: enables, IDA PMID:27619895
- fbp: enables, IDA PMID:21983966
- ST2298: enables, IDA PMID:27619895

phosphoglucosamine mutase activity (molecular function, GO:0008966)
- STK_02420 (Phosphoglucosamine/phosphogalactosamine mutase): enables, EXP PMID:29507091

protein N-terminal-serine acetyltransferase activity (molecular function, GO:1990189)
- STK_02580: enables, ISS

protein binding (molecular function, GO:0005515)
- hom: enables, IPI with UniProtKB:F9VNG5 PMID:35835834

protein-N-terminal amino-acid acetyltransferase activity (molecular function, GO:0004596)
- STK_02580: enables, ISS

protein-N-terminal-alanine acetyltransferase activity (molecular function, GO:0008999)
- STK_02580: enables, ISS

pyruvate synthase activity (molecular function, GO:0019164)
- ST2433: enables, IDA PMID:27619895
- ST2298: enables, IDA PMID:27619895
- ST2435: enables, IDA PMID:27619895
- ST2300: enables, IDA PMID:27619895

ribonucleoside triphosphate phosphatase activity (molecular function, GO:0017111)
- STK_21250 (Probable inosine/xanthosine triphosphatase): enables, ISS

serine-type peptidase activity (molecular function, GO:0008236)
- triC: enables, ISS

thiamine pyrophosphate binding (molecular function, GO:0030976)
- ST2433: enables, IDA PMID:27619895
- ST2298: enables, IDA PMID:27619895

uracil DNA N-glycosylase activity (molecular function, GO:0004844)
- STK_22380: enables, IDA PMID:26318717

zinc ion binding (molecular function, GO:0008270)
- STK_15850 (Metallo-beta-lactamase fold-containing protein ST1585): enables, IDA PMID:20544975
